Organism: Homo sapiens
Source: Harmonizome dataset DGIdb Drug Targets 2026
Set type: drug
Association: protein-drug associations by data aggregation and curation
Measurement: association by data aggregation

Genes (9):
- EDIL3 (EGF like and discoidin domains 3)
- SEMA5A (semaphorin 5A)
- MLH1 (mutL homolog 1)
- MSH6 (mutS homolog 6)
- CD274 (CD274 molecule)
- SLCO1B1 (solute carrier organic anion transporter family member 1B1)
- ATM (ATM serine/threonine kinase)
- GABRP (gamma-aminobutyric acid type A receptor subunit pi)
- SMAD3 (SMAD family member 3)

Gene set: AVELUMAB
Link: https://dgidb.org/results?searchType=drug&searchTerms=AVELUMAB
